Transcription factor: PHOX2B (paired like homeobox 2B)
Species: Homo sapiens
Database: ChEA3 tissue library, prostate
Content: genes co-expressed with the factor in samples of this tissue

Co-expressed genes (300):
FAM25BP, OR6M2P, FAM25A, RP11-506B6.7, RP11-424E7.6, UBE2L2, CTD-2207L17.1, MOXD2P, FAM90A12, RP11-986G18.3, ENPP7P2, FER1L5, KIF18BP1, RP11-65B7.2, MEI4, AC079767.3, PGA4, AC096664.2, CTD-2285G11.1, GXYLT1P4, CYP19A1, UGT2B7, OR52V1P, CDRT15, SIGLEC12,
TBC1D26, RP11-17M15.2, CTXND1, AC000095.12, GS1-600G8.4, CTXN2, RP11-848P1.9, SLC25A24P1, OR7E101P, CCDC179, LINC00674, RP11-15B24.5, CEP164P1, ADGRE1, CHMP4A, PPP1R2P4, RP11-100G15.10, RPSAP41, CYP4F25P, AAMDC, CD99P1, CCDC33, MALRD1, RP11-605P22.1, ANKFN1,
ENPP7P7, OR6E1P, PLGLB2, RP11-536C10.12, ZNF705A, OR5E1P, RP11-402G3.5, RP11-536C10.20, DAO, NR2E3, RP1-37E16.12, NUDT7, LILRA4, RP11-586K12.13, AC007228.8, NME2P1, CSH2, RP4-809F18.1, RP13-210D15.4, CLEC20A, TSGA13, RPS4XP16, FGF10, HSFY2, RP11-407P15.1,
IL21, COX7BP2, ZFP92, RP3-370M22.8, SIGLEC6, RP11-481L19.3, RP11-1223D19.1, RP5-937E21.8, DMBT1, RP11-433C9.3, LGALS17A, AC093063.2, WFIKKN2, ALPI, BPIFB9P, NCOR1P1, RP11-215A19.2, ABCB1, RP11-646J21.7, OR9K1P, RP11-192I24.1, RAB40AL, RP11-303G3.6, RP11-15B24.3, FIGNL2,
REG3A, OFD1P6Y, PPP1R2P1, DEFB131A, RP11-342A23.1, AC016582.2, PARP4P3, ACSM5, AC025263.3, RP11-506K19.1, RP11-403I13.4, PGA5, RPL23AP51, DEFB109B, GLUD1P6, CSH1, ARSLP1, AC055876.1, RP11-343C2.7, RP11-166N6.3, RP11-672F9.1, SIGLEC22P, CYP2G1P, LDC1P, IGKJ2,
RP11-382B18.5, FAM90A2P, OR51B5, RP11-1221G12.2, XX-FW81066F1.2, AC004381.8, RP11-236F9.2, FAM74A3, RP1-172N19.1, FAM238A, OR8T1P, TMEM247, CYP4A26P, BMS1P21, CSPG4P13, RP13-210D15.9, RP13-33H18.1, RBMY2BP, CLDN34, OR2A1, PFN1P3, RP11-157L3.6, RP11-403P17.5, AC073135.8, CICP6,
RP11-64D22.5, TEX21P, CTD-2547E10.6, C5orf67, MTTP, CTD-2574D22.6, GOLGA8M, AP005242.1, GOLGA2P2Y, RP13-228J13.10, IDI2, DEFB109D, KIZ, SPDYE18, GCSHP3, ANKRD18CP, ANKRD62P1, CSPG4P5, CYP4F24P, HSD17B13, EEF1DP2, SULT1A2, GS1-124K5.8, RP11-885B4.2, AC005779.2,
RP11-123K3.4, ANTXRLP1, RP11-474N8.9, RP11-182J1.14, UBE2Q2P6, CLCP1, AL365273.1, NINJ2, SEPTIN7P6, ESRRAP2, RP4-614O4.11, CTD-2313N18.7, RPL23AP52, IFITM4P, ADGRG3, TSSK1B, RP11-727A23.8, CCDC180, RP11-508N22.9, ATXN3L, TRGV1, RP11-23J9.6, CADM3, RP11-404P21.9, OR5BK1P,
TRGV5, MRPL35P3, RP11-346J10.2, RP11-697N18.3, BMS1P3, CTD-2649C14.1, RP11-141C7.5, SAA2-SAA4, GS1-259H13.13, CHST4, PKD1L3, MISFA, C3orf85, ZNF705EP, PRSS51, IGKJ1, RP11-844P9.2, OR5BT1P, AC023908.1, KLF17P2, GPR79P, ENPP7P3, AC005609.2, OR5M5P, AC090774.2,
MRPL42P4, PIK3R6, IDSP1, RP11-23J9.7, INHCAP, RP11-193F5.4, CTD-2356P16.6, UBE2Q2P11, ENDOU, ENPP7P1, OR1D2, RP11-212P7.1, PTP4A1P6, GOLGA8O, RP11-69H7.2, CAPN3, RP11-424E7.3, PGBD4P3, DEFB109A, TRDC, BCRP7, OR5AH1P, SMIM2, RP11-369J21.13, RP11-727A23.1,
SPINK13, CUL1P1, GRIFIN, RP11-145E5.5, CTB-161M19.2, ACTR6P1, RP11-795F19.5, SIGLEC21P, CLEC19A, RP11-505K9.4, AP002884.2, RP11-436P7.2, RP11-119D9.4, SUGT1, SRP54-AS1, FAM90A24, OR10P1, RP11-98L5.5, JKAMPP1, HAND2, UBE2Q2P1, DASS-23B5.1, GLUD1P2, UGT2A3, RFPL1,
RP11-421B23.2, FAM187B2P, RP11-77K12.5, RP11-248C1.3, RP11-402G3.3, RP11-551L14.8, NKAPP1, CDX1, LGALS9DP, TRIAP1P1, TCP10L, ENPP7P4, HCG27, PSG11, SPTLC1P1, RPS26P30, TAAR5, RP11-330M2.4, ULK4P1, RP11-1030E3.2, RP11-741G21.1, BMS1P7, AC010642.2, BUD31P1, ADIPOR1P1
